Organism: Mus musculus
Source: Rat Genome Database disease ontology annotations
Evidence codes: IAGP association of genotype and phenotype; ISO sequence orthology

Genes annotated directly (1):
- Scn5a (sodium channel, voltage-gated, type V, alpha): IAGP from MouseDO; ISO from CTD; ISO from ClinVar PMID:10200053; 2 more | susceptibility, ISO from OMIM | treatment, ISO PMID:30566038

Disease: long QT syndrome 3
A long QT syndrome that has material basis in dominant inheritance of mutation in the SCN5A gene on chromosome 3p22.2.
Identifier: DOID:0110646
Synonyms: Long QT Syndrome Type 3; LQT3
Parent terms: is a autosomal dominant disease; is a digenic disease; is a long QT syndrome
